Lung_not_cancer_Howrylak09_100genes
Homo sapiens, GeneSigDB

SuppTable 1: The top 100 genes by SAM score with differential expression between patients with ALI + sepsis and sepsis alone

Tissue: Lung not cancer
Study organism: Human
Platform: affy_U133A_2
Source paper: PMID 19174476, SuppTable11

Genes (93):
HEXIM1, RFK, NPPA, SZRD1, EXOC7, MUS81, SPSB3, PAQR6, ARIH2, YEATS4, KCTD13, TOR1A, TTLL3, LRP5L, NME8, SETD4, NQO2, XYLT2, HOPX, MED22, Y_RNA, PPIL2, ASB1, PDCD11, RHOT2,
AGPAT2, LUC7L, ZNF148, CST7, BRD2, DHFR, PPP1R11, TBC1D5, CAMKK2, MEMO1, STOM, CYBRD1, PSIP1, LIN7C, BAD, MAPK1, BTG2, RAPGEFL1, AVL9, DCAF15, ZNF282, AC024270.1, CLEC16A, ARL6IP1, BRCA1,
ATG12, COL7A1, TUBGCP3, GNMT, FAR2, HYAL2, SLFN12, RAB27A, MNDA, AC008810.1, MREG, FBXO9, HNRNPD, ATP2A3, SLC67A2, TSPAN2, CREBZF, PMM1, ATP2C1, PAM16, CCDC69, PEX19, NPEPL1, TUSC2, GALK2,
CDK11A, PNPLA2, CDKN1A, PYGM, KBTBD11, CDR2, GPATCH1, ABCC2, CLTCL1, TSPOAP1, SNRNP35, RCOR3, ITGB1BP1, AC073610.1, UPB1, FTH1, KEL, POLG
